Organism: Mus musculus
Source: miEAA, miRTarBase mature

microRNAs (4):
mmu-miR-155-5p mmu-miR-15a-5p mmu-miR-425-5p mmu-miR-541-5p

microRNA set: Tle4
